GO term: peptidyl-prolyl cis-trans isomerase activity
Species: Caenorhabditis elegans
Database: Gene Ontology annotations
Description: Catalysis of the reaction: peptidyl-proline (omega=180) = peptidyl-proline (omega=0).
Identifier: GO:0003755
Synonyms: cis-trans proline isomerase activity
Parent terms: is a cis-trans isomerase activity; is a catalytic activity, acting on a protein
Aspect: molecular function
Evidence codes: IBA biological aspect of ancestor; IDA direct assay; IEA electronic annotation; ISS sequence or structural similarity; NAS non-traceable author statement

Genes annotated directly (13):
- pinn-4 (Peptidyl-prolyl cis-trans isomerase): enables, IDA PMID:22683625; IEA
- cyn-8 (Peptidyl-prolyl cis-trans isomerase 8): enables, IDA PMID:8694762; IEA; IBA
- fkb-6 (peptidylprolyl isomerase): enables, IDA PMID:17610845; IEA; IBA
- cyn-9 (Peptidyl-prolyl cis-trans isomerase 9): enables, NAS PMID:9407005; IEA; IBA; ISS PMID:8694762
- cyn-3 (Peptidyl-prolyl cis-trans isomerase 3): enables, IDA PMID:10574961; IDA PMID:8694762; IEA; IBA
- cyn-4 (Peptidyl-prolyl cis-trans isomerase 4): enables, IEA
- fkb-8 (peptidylprolyl isomerase): enables, IEA; IBA; ISS PMID:10931176
- sig-7 (Peptidyl-prolyl cis-trans isomerase sig-7): enables, IEA; ISS
- cyn-5 (Peptidyl-prolyl cis-trans isomerase 5): enables, IDA PMID:12215411; IEA; IBA
- fkb-7 (peptidylprolyl isomerase): enables, IEA
- cyn-16 (Spliceosome-associated protein CWC27 homolog): enables, IDA PMID:11847225; IEA
- pinn-1 (Peptidyl-prolyl cis-trans isomerase): enables, IDA PMID:22683625; IEA; IBA
- aipr-1 (AIP/AIPL N-terminal FKBP-type PPIase domain-containing protein): enables, IEA

Genes annotated directly: enables, IEA; IBA (18):
- cyn-1 (Peptidyl-prolyl cis-trans isomerase 1)
- cyn-10 (Peptidyl-prolyl cis-trans isomerase 10)
- cyn-11 (Peptidyl-prolyl cis-trans isomerase 11)
- cyn-12 (Peptidyl-prolyl cis-trans isomerase)
- cyn-13 (Peptidyl-prolyl cis-trans isomerase;Peptidyl-prolyl cis-trans isomerase E)
- cyn-15 (peptidylprolyl isomerase)
- cyn-2 (Peptidyl-prolyl cis-trans isomerase 2)
- cyn-6 (Peptidyl-prolyl cis-trans isomerase 6)
- cyn-7 (Peptidyl-prolyl cis-trans isomerase 7)
- fkb-1 (peptidylprolyl isomerase)
- fkb-2 (peptidylprolyl isomerase)
- fkb-3 (peptidylprolyl isomerase)
- fkb-4 (peptidylprolyl isomerase)
- fkb-5 (peptidylprolyl isomerase)
- T22F3.12 (Peptidyl-prolyl cis-trans isomerase)
- Y17G9B.4 (Peptidyl-prolyl cis-trans isomerase)
- Y71H2AM.20 (Serine/threonine-protein phosphatase 2A activator)
- ZC250.5 (PPIase cyclophilin-type domain-containing protein)
